Organism: Homo sapiens
Source: Harmonizome dataset DisGeNET Gene-Disease Associations
Set type: disease
Association: gene-disease associations curated from genetic association studies
Measurement: genetic association by data aggregation from genome-wide association and other genetic association studies

Genes (11):
ACE ACTB ACTG2 GUCY2C LMNA LMOD1 MYH11 MYLK REN SOX10 ZMPSTE24

Gene set: Microcolon
A colon of abnormally small caliber. (Human Phenotype Ontology, HP_0004388)
Link: https://www.disgenet.org/browser/0/1/0/C0266200
